Organism: Homo sapiens
Source: Harmonizome dataset CCLE Cell Line Gene CNV Profiles
Set type: cell line
Association: gene-cell line associations by copy number variation of gene across cell lines
Measurement: copy number variation by microarray

High copy number (14):
QRFPR PARP4 PAK1IP1 GABRB1 KRT16P2 KNL1 SHLD2 EDNRA LINC00989 TMEM184C LOC283922 PRMT9 SHLD2P1 PDE4DIP

Low copy number (95):
SPATA45 FAM201A ANKRD18A MSH2 KCNK12 HMCN1 GUSBP1 ZNF789 POU4F3 ADRB2 SH3TC2 C5orf46 SCGB3A2 SPINK14 SPINK7 SPINK6 HTR4 FBXO38 LARS1 RBM27 GPR151 TCERG1 PPP2R2B-IT1 DPY19L2P1 SPATA31A1
IL17B MIR145 MIR143 AFAP1L1 SLC26A2 PDE6A TIGD6 HMGXB3 HMHB1 MIR5197 NDFIP1 SPRY4 GNPDA1 RNF14 YIPF5 ABCC6 CSTA KCTD16 PCDH1 LOC729080 SPINK1 JAKMIP2 GRXCR2 PRELID2 PCYOX1L
CSNK1A1 GRPEL2 ARHGEF37 PCDH12 CNTNAP3 STK32A SPINK9 JAKMIP2-AS1 ARHGAP26-AS1 IGLL5 DELE1 PLAC8L1 CARMN PDGFRB CSF1R PPARGC1B DPYSL3 SPINK5 NR3C1 MIR4769 TIMP1 SYN1 SPINK13 SH3RF2 ELL2
ABLIM3 ARHGAP26 ATP6V0A4 MIR4473 FBXO11 MSH6 FGF1 FBXL7 EPCAM MIR559 MIR548F3 LCE2B LINC00917 MIR4474 GOLGA8DP MIR491 GLIDR PCYT1B RNF217 HSPB7

Set: NALM6
